# PTGER3

Organism: Homo sapiens
Source: Enrichr library BioPlex 2017
Set type: proteins that physically interact with the named protein or belong to its complex
Resource: http://bioplex.hms.harvard.edu/

Genes (60):
- MIGA1 (mitoguardin 1)
- PLCB1 (phospholipase C beta 1)
- XPO4 (exportin 4)
- PKN3 (protein kinase N3)
- EIF2B5 (eukaryotic translation initiation factor 2B subunit epsilon)
- ARL10 (ARF like GTPase 10)
- PBXIP1 (PBX homeobox interacting protein 1)
- OSBPL8 (oxysterol binding protein like 8)
- DIP2A (DIP2 acetate--CoA ligase A)
- NOP9 (NOP9 nucleolar protein)
- BMPR1A (bone morphogenetic protein receptor type 1A)
- FIRRM (FIGNL1 interacting regulator of recombination and mitosis)
- SAAL1 (serum amyloid A like 1)
- FLT4 (fms related receptor tyrosine kinase 4)
- SLC39A1 (solute carrier family 39 member 1)
- EIF2B2 (eukaryotic translation initiation factor 2B subunit beta)
- EIF2B3 (eukaryotic translation initiation factor 2B subunit gamma)
- C2CD5 (C2 calcium dependent domain containing 5)
- SLC9A1 (solute carrier family 9 member A1)
- PIK3CB (phosphatidylinositol-4,5-bisphosphate 3-kinase catalytic subunit beta)
- NUS1 (NUS1 dehydrodolichyl diphosphate synthase subunit)
- EIF2B1 (eukaryotic translation initiation factor 2B subunit alpha)
- TNPO3 (transportin 3)
- CMTM4 (CKLF like MARVEL transmembrane domain containing 4)
- PLEKHG4 (pleckstrin homology and RhoGEF domain containing G4)
- IPO9 (importin 9)
- UBTF (upstream binding transcription factor)
- RHBDF2 (rhomboid 5 homolog 2)
- ACVR2B (activin A receptor type 2B)
- DOCK7 (dedicator of cytokinesis 7)
- ACVR2A (activin A receptor type 2A)
- ZC3H18 (zinc finger CCCH-type containing 18)
- TMEM94 (transmembrane protein 94)
- TYW1B (tRNA-yW synthesizing protein 1 homolog B)
- FARP2 (FERM, ARH/RhoGEF and pleckstrin domain protein 2)
- ATP2B4 (ATPase plasma membrane Ca2+ transporting 4)
- MYADM (myeloid associated differentiation marker)
- HEATR3 (HEAT repeat containing 3)
- ANKRD13D (ankyrin repeat domain 13D)
- EVI5L (ecotropic viral integration site 5 like)
- PLEKHH3 (pleckstrin homology, MyTH4 and FERM domain containing H3)
- CWC22 (CWC22 spliceosome associated protein)
- IPO8 (importin 8)
- EPHX1 (epoxide hydrolase 1)
- PNN (pinin, desmosome associated protein)
- VPS8 (VPS8 subunit of CORVET complex)
- DHRS7 (dehydrogenase/reductase 7)
- MFAP3 (microfibril associated protein 3)
- PKP2 (plakophilin 2)
- EIF2B4 (eukaryotic translation initiation factor 2B subunit delta)
- PIK3R2 (phosphoinositide-3-kinase regulatory subunit 2)
- RNPS1 (RNA binding protein with serine rich domain 1)
- PKP4 (plakophilin 4)
- IPO7 (importin 7)
- TMED8 (transmembrane p24 trafficking protein family member 8)
- HOOK2 (hook microtubule tethering protein 2)
- ERBB2 (erb-b2 receptor tyrosine kinase 2)
- TUBGCP2 (tubulin gamma complex component 2)
- CAND2 (cullin associated and neddylation dissociated 2 (putative))
- PPP1R15B (protein phosphatase 1 regulatory subunit 15B)
